Organism: Candida albicans SC5314
Source: Gene Ontology annotations
Aspect: molecular function
Evidence codes: IBA biological aspect of ancestor

Genes annotated directly: enables, IBA (4):
ATG18, CAALFM_C103330CA, CAALFM_C405350WA, SLA2

GO term: phosphatidylinositol-3,5-bisphosphate binding
Binding to phosphatidylinositol-3,5-bisphosphate, a derivative of phosphatidylinositol in which the inositol ring is phosphorylated at the 3' and 5' positions.
Identifier: GO:0080025
Synonyms: PtdIns(3,5)P2 binding
Parent terms: is a phosphatidylinositol phosphate binding; is a phosphatidylinositol bisphosphate binding
